Organism: Homo sapiens
Source: ChEA3 tissue library, other lower GI
Content: genes co-expressed with the factor in samples of this tissue

Co-expressed genes (300):
CPT1B, KRT8P45, HSF4, TRPM4, TSC2, NIBAN2, WHRN, SLC25A29, TMIGD2, KCNC3, IKBKGP1, MTRNR2L13, OSER1, CDK5RAP3, RECQL5, PPAN-P2RY11, SREBF1, SCRIB, IRF5, MAN2B2, MATCAP1, TAF1C, ABTB2, MTATP6P2, ELMO3,
CSAD, DLG5, HEXIM1, A3GALT2, CT476828.20, MKRN2OS, FBXL16, SSC4D, RP11-599B13.9, GPT2, COX6A2, KLK9, ZNF692, TCIRG1, CH507-9B2.3, JMJD7-PLA2G4B, SOX13, ARRDC1, MANF, TTC7A, TSPAN17, RP13-104F24.3, KLHL25, MYL12A, RP11-927P21.4,
SPRN, RASGEF1A, GORASP1, SEC14L1, SIRT7, STXBP2, STAT6, HIP1R, PTPN18, CNDP2, PRKAG2, HSP90AB7P, NFE2L1, SGSM2, TBCD, RP11-515E23.1, STK11IP, AL513122.1, TMEM101, TPD52L2, CCN3, AC005077.14, MGLL, PPL, SCNN1A,
TMCO4, SH3GLB2, SUPT5H, TRAF4, CH507-9B2.1, NECTIN4, RP11-434D2.10, ILDR1, ZFYVE19, COG4, SLC41A3, KRT12, APOL2, SSH3, ARSA, GMPR, TBC1D16, SIN3B, CRB3, RNASET2, PCYT2, FAM236A, ZBTB42, NRBP2, MUC20P1,
SPINT3, PRDX2P4, RASSF7, ACRBP, SMIM5, MTCO2P2, KIFC2, AADACL4, LARGE2, NXF1, STK25, GGA3, CLK2, NOL3, PLA2G6, RGS11, IGSF8, NDUFA3P6, TMUB1, PYGL, SLC25A38, EIF2B5, GYS1, UCKL1, ADAT3,
FPGS, ATP6V1C2, MB, METTL13, KSR1, ZIC3, DPH7, BRF1, KRT19, NUDT18, LLGL2, HDAC10, ZNF444, CDK9, ADA2, AC010412.1, AC022405.1, RAB15, TLE1, DNAJC5, ARHGEF5, RGL3, AC087651.1, SPRR1A, TUBGCP6,
ZNF862, CD81, MAEA, ATG4D, KAT2A, CHKB, XXBAC-BPGBPG34I8.1, IFT140, PPM1M, PGAP6, MTCO1P3, RHOT2, AHCY, MTND1P22, SNRNP70, CTTN, CSNK1D, TAP1, PRSS22, DNAJB2, XXBAC-BPG170G13.31, TPST2, H3-5, TMSB4X, CCNL2,
MTCYBP4, BSPRY, KRT86, AP5B1, MCAT, ADAMTS8, MOB2, ARFGAP1, MTND6P22, GCDH, BTBD6, ZNF512B, MTND5P4, DNAAF5, MED15, ZNF783, SLC34A2, SPHK1, NDUFC2, RSAD1, UPF1, BNIP3, ASRGL1, ATG4B, SPATA31D3,
PDCD6, MIR1199, PCSK4, NDOR1, UBA1, RP11-428P16.2, HSD17B3, RP11-192C21.3, RP11-152F13.13, MARK2P13, MTNR1B, SLC35G6, IGLL1, C10orf95, CYTH2, TMEM63A, USP9YP4, PRRG2, ATXN7L3, ANXA11, PKP3, WDR45B, LIM2, CYB561, SH2D6,
WWC1, LSS, MUS81, HOXB1, RP11-263C16.2, RP11-173M1.3, ABCG1, AL356289.1, TRIM74, ESRRA, RP11-219G17.6, CELSR1, DUX4L17, ACTR1B, BICDL2, DUOX1, THAP4, RNF215, TBX10, NADK, KRT23, CTC-661I16.2, TEKTIP1, LZTR1, ZBTB48,
RP11-81M19.3, GOT1, CSPG4P10, RP1-300I2.2, HGD, SLC6A6, FAM50A, CALML6, MTCO1P45, OR7E158P, ABCA7, NPPB, FREY1, ATP6V1H, CDC42BPG, SYVN1, TTLL3, MTCO1P7, ANAPC2, TCAP, RP11-263F14.3, ECHS1, TRIM75, DUOXA1, RP11-514P8.6,
SLC43A1, CTSW, PFKL, DHX16, MTND4P29, MT-ND6, MAN2C1, MON1B, CHMP1A, MGST1, ZBED2, CRNN, ATF6B, MTND2P13, TESMIN, NAXD, RP11-147I11.1, RP11-809N8.5, TEPSIN, MKNK2, MTND3P25, MTND4P6, RARRES2P3, EXOC5P1, DNAJC11

Transcription factor: KLF15 (KLF transcription factor 15)
